ZNF229 (zinc finger protein 229)
Homo sapiens, ChEA3 tissue library, retina

Content: genes co-expressed with the factor in samples of this tissue

Co-expressed genes (300):
ZNF525, ZFP28, RPS6KA6, SPTBN4, AC025335.1, PIWIL1, ZNF844, GRM5, PCSK1, MAPDA, IFT38, PTGR3, LL0XNC01-16G2.1, TMEM220, TAOK3, ARHGEF9, KCNJ9, NTM, MID2, SYNPR, ZNF441, PLA2G4C, CTC-344H19.6, CCDC146, BCLAF3,
ZNF835, KRT40, UNC79, STPG2, CACNA1I, ZNF880, PPP1R16B, FAIM, CCDC40, FBXL13, CEP112, GRM1, KRT17P1, PTPRT, GPRASP1, GPR75, GPR155, ZNF540, CNKSR2, RP11-481A20.10, ZPBP, CFAP47, TASP1, BCO2, ZNF418,
VIPR1, HMGCLL1, ATF7IP2, AGT, PCDH15, GRK7, CFAP65, ZNF415, SYNE3, SAMD15, TRAJ12, ZNF432, OR5P2, MTUS1, TLCD5, ABCG1, MC4R, CTNNA2, C11orf71, MYO5B, BRD10, DRC9, SLC8A3, NAP1L2, ARSG,
RNF152, MCUR1, ZNF791, PCYOX1L, RIMS2, ROM1, ARHGAP10, PIWIL4, RASSF2, OR2L13, SERPINI1, WDR20, MEF2C, DDC, NTRK2, PPM1K, SLC5A7, CTD-3092A11.3, ZNF256, PPP2R2B, BBS5, GAD2, CACNB2, MAPK4, DNAH7,
PHLPP2, ZNF568, SCAPER, ANO2, GABRA1, NKAPL, GLB1L2, PDE6B, PAIP2B, MXRA7, RGS9, TUB, FRMPD2, SMIM7, TTC39C, SLC6A1, SIPA1L2, FMN1, FSCN2, CRY2, RP1L1, ZNF875, SH3TC2, KCNJ14, CASQ1,
PDZRN4, ZNF709, PDE6A, ARPIN-AP3S2, TRAJ23, SLC12A5, ARHGAP26, DNAH2, SLC24A1, CNGA1, MFSD11, GABARAPL1, VASH1, GPR137B, GPATCH11, FABP12, DMD, ACTR3B, ZC3H6, ALDOC, NEK10, KLHL3, GUCY2D, KLHL34, EGF,
PER2, SLC7A14, PCSK2, HLF, GNAT1, TIGD4, RP5-1187M17.10, IMPG1, TMEM266, AIPL1, SCAMP5, CACNA1F, MYOM2, RAB9B, MATN1, FGGY, CD47, TIAM1, RHO, GUCA1B, SHROOM2, CLCN4, GLUL, DISC1, GUCA1A,
HYDIN, GRB10, ABCA5, BBOF1, SFMBT2, WBP2NL, LRRC49, FAM169A, NEURL1, UBE2QL1, BBS12, CTD-2026G22.1, PNMA8A, CEP192, SMIM10L2A, RRH, DOK6, SYCE1L, CA2, OXR1, NXNL1, DNM3, PIP5K1B, DGKE, KLHL8,
RGS9BP, RAB3IP, CDS1, USH1C, ZNF91, STK35, PIGH, PDE8B, TJP2, SLC9A6, ZSCAN18, KCNV2, OR1R1, PKD2L1, CLUL1, GRIA3, LRRC39, WDR7, PRPH2, ATP8A2, PRCD, ELOVL4, CFAP91, USH2A, GSTM5,
TSPAN3, ZMAT4, HSDL1, ZNF677, GUCA1C, TRPV1, ZNF17, ELMOD1, ANKRD12, PPM1B, CABP4, GUCY2F, TTBK2, GABRG3, SRCIN1, SERINC4, WIF1, BBS9, CDKL2, HSF5, LHFPL3, RFFL, YPEL2, LNP1, AQP4,
ZNF483, ZNF136, SPHKAP, BHLHE23, KRT8P46, EGFL6, HPCAL4, GABRA6, SLC4A10, OR3A2, WDR47, ZNF157, NAP1L3, C22orf39, RP11-795F19.5, C18orf32, PGBD5, LAMP5, BICDL1, VMA22, RP11-822E23.6, NDRG2, GAGE2A, AC004076.9, PCP2,
C4orf50, HERC3, SAG, MINAR1, GRK1, CBX7, LONRF2, SORL1, KLHDC9, KIF21A, LRIT2, PDE6G, LRTM1, DRD1, HECTD1, ATXN1, GABRG1, DNAAF11, SLC2A11, KCNB1, GAD1, ZNF782, EZH1, NRL, RBP3
